regulation of purine nucleotide metabolic process
Bos taurus, Gene Ontology annotations

Any process that modulates the frequency, rate or extent of purine nucleotide metabolic process.

Identifier: GO:1900542
Synonyms: regulation of purine nucleotide metabolism
Parent terms: is a regulation of nucleotide metabolic process
Regulates: regulates purine nucleotide metabolic process
Child terms with annotated genes: regulation of purine nucleotide catabolic process (24); regulation of purine nucleotide biosynthetic process (6); negative regulation of purine nucleotide metabolic process (13); positive regulation of purine nucleotide metabolic process (8); regulation of NADP metabolic process (4); regulation of NAD metabolic process (1); regulation of ATP metabolic process (30)
Aspect: biological process
Evidence codes: IBA biological aspect of ancestor; IEA electronic annotation

Genes annotated directly (1):
- LACC1 (laccase domain containing 1): involved in, IBA; IEA

Further genes annotated to more specific terms (35):
ACTN3 ALDOB ARL2 ATP5IF1 ATPSCKMT DNM1L EIF6 EP300 FBP1 FLCN GUCA1A HIF1A IGF1 JMJD8 MACROH2A1 ME1 ME2 MLXIPL NCOR1 OGT PFKFB1 PID1 PPP2CA PRKACA PRKAG1
PRKAG2 PRKAG3 PRXL2C SIRT6 SLC2A6 SPHK2 SRC TIGAR TRIM63 VCP
